Organism: Homo sapiens
Source: HGNC gene groups

Gag like LTR (86):
- ARC (activity regulated cytoskeleton associated protein)
- ASPRV1 (aspartic peptidase retroviral like 1)
- LDOC1 (LDOC1 regulator of NFKB signaling)
- MOAP1 (modulator of apoptosis 1)
- MZF1 (myeloid zinc finger 1)
- PEG10 (paternally expressed 10)
- PEG3 (paternally expressed 3)
- PNMA1 (PNMA family member 1)
- PNMA2 (PNMA family member 2)
- PNMA3 (PNMA family member 3)
- PNMA5 (PNMA family member 5)
- PNMA6A (PNMA family member 6A)
- PNMA6B (PNMA family member 6B (pseudogene))
- PNMA6E (PNMA family member 6E)
- PNMA6F (PNMA family member 6F)
- PNMA8A (PNMA family member 8A)
- PNMA8B (PNMA family member 8B)
- PNMA8C (PNMA family member 8C)
- RTL1 (retrotransposon Gag like 1)
- RTL10 (retrotransposon Gag like 10)
- RTL3 (retrotransposon Gag like 3)
- RTL4 (retrotransposon Gag like 4)
- RTL5 (retrotransposon Gag like 5)
- RTL6 (retrotransposon Gag like 6)
- RTL8A (retrotransposon Gag like 8A)
- RTL8B (retrotransposon Gag like 8B)
- RTL8C (retrotransposon Gag like 8C)
- RTL9 (retrotransposon Gag like 9)
- SCAND1 (SCAN domain containing 1)
- SCAND3 (SCAN domain containing 3)
- ZCCHC12 (zinc finger CCHC-type containing 12)
- ZCCHC18 (zinc finger CCHC-type containing 18)
- ZFP69 (ZFP69 zinc finger protein)
- ZFP69B (ZFP69 zinc finger protein B)
- ZKSCAN1 (zinc finger with KRAB and SCAN domains 1)
- ZKSCAN2 (zinc finger with KRAB and SCAN domains 2)
- ZKSCAN3 (zinc finger with KRAB and SCAN domains 3)
- ZKSCAN4 (zinc finger with KRAB and SCAN domains 4)
- ZKSCAN5 (zinc finger with KRAB and SCAN domains 5)
- ZKSCAN7 (zinc finger with KRAB and SCAN domains 7)
- ZKSCAN8 (zinc finger with KRAB and SCAN domains 8)
- ZNF165 (zinc finger protein 165)
- ZNF174 (zinc finger protein 174)
- ZNF18 (zinc finger protein 18)
- ZNF197 (zinc finger protein 197)
- ZNF202 (zinc finger protein 202)
- ZNF213 (zinc finger protein 213)
- ZNF215 (zinc finger protein 215)
- ZNF232 (zinc finger protein 232)
- ZNF24 (zinc finger protein 24)
- ZNF263 (zinc finger protein 263)
- ZNF274 (zinc finger protein 274)
- ZNF287 (zinc finger protein 287)
- ZNF394 (zinc finger protein 394)
- ZNF396 (zinc finger protein 396)
- ZNF397 (zinc finger protein 397)
- ZNF444 (zinc finger protein 444)
- ZNF445 (zinc finger protein 445)
- ZNF446 (zinc finger protein 446)
- ZNF449 (zinc finger protein 449)
- ZNF483 (zinc finger protein 483)
- ZNF496 (zinc finger protein 496)
- ZNF500 (zinc finger protein 500)
- ZNF75D (zinc finger protein 75D)
- ZSCAN1 (zinc finger and SCAN domain containing 1)
- ZSCAN10 (zinc finger and SCAN domain containing 10)
- ZSCAN12 (zinc finger and SCAN domain containing 12)
- ZSCAN16 (zinc finger and SCAN domain containing 16)
- ZSCAN18 (zinc finger and SCAN domain containing 18)
- ZSCAN2 (zinc finger and SCAN domain containing 2)
- ZSCAN20 (zinc finger and SCAN domain containing 20)
- ZSCAN21 (zinc finger and SCAN domain containing 21)
- ZSCAN22 (zinc finger and SCAN domain containing 22)
- ZSCAN23 (zinc finger and SCAN domain containing 23)
- ZSCAN25 (zinc finger and SCAN domain containing 25)
- ZSCAN26 (zinc finger and SCAN domain containing 26)
- ZSCAN29 (zinc finger and SCAN domain containing 29)
- ZSCAN30 (zinc finger and SCAN domain containing 30)
- ZSCAN31 (zinc finger and SCAN domain containing 31)
- ZSCAN32 (zinc finger and SCAN domain containing 32)
- ZSCAN4 (zinc finger and SCAN domain containing 4)
- ZSCAN5A (zinc finger and SCAN domain containing 5A)
- ZSCAN5B (zinc finger and SCAN domain containing 5B)
- ZSCAN5C (zinc finger and SCAN domain containing 5C)
- ZSCAN5DP (zinc finger and SCAN domain containing 5D pseudogene)
- ZSCAN9 (zinc finger and SCAN domain containing 9)

Envelope ERV (18):
ERVW-1, ERVH48-1, ERVPABLB-1, ERVK-19, ERVH-9, ERVK-6, ERVFC1-1, ERVMER34-1, ERVH-8, ERVK-21, ERV3-1, ERVK-8, ERVH-10, ERVV-2, ERVK-32, ERVS71-1, ERVV-1, ERVFRD-1

Integrase like (5):
- GIN1 (gypsy retrotransposon integrase 1)
- KRABD2 (KRAB domain containing 2)
- NYNRIN (NYN domain and retroviral integrase containing)
- SCAND3 (SCAN domain containing 3)
- ZBTB11 (zinc finger and BTB domain containing 11)

LINE1 element gene (1):
- L1TD1 (LINE1 type transposase domain containing 1)

Gene group: Retrotransposon derived genes
References: PMID:26899828.
Identifier: HGNC group 2296
Parent terms: subgroup of Transposable element derived genes
Child terms with annotated genes: Gag like LTR retrotransposon derived genes (86); Envelope ERV derived genes (18); Integrase like retrotransposon derived (5); LINE1 element derived gene (1)
